# aldehyde-lyase activity

Organism: Escherichia coli K-12
Source: Gene Ontology annotations
Aspect: molecular function
Evidence codes: IBA biological aspect of ancestor; IDA direct assay; IEA electronic annotation

Catalysis of the cleavage of a C-C bond in a molecule containing a hydroxyl group and a carbonyl group to form two smaller molecules, each being an aldehyde or a ketone.

Genes annotated directly (7):
- fucA (L-fuculose-phosphate aldolase): enables, IDA PMID:4928018; IBA; IEA
- rhaD (rhamnulose-1-phosphate aldolase): enables, IBA
- ygbL (putative 3-oxo-tetronate 4-phosphate decarboxylase YgbL): enables, IEA; IBA
- eda (KHG/KDPG aldolase): enables, IBA
- garL (alpha-dehydro-beta-deoxy-D-glucarate aldolase): enables, IBA; IEA
- yfaU (2-keto-3-deoxy-L-rhamnonate aldolase): enables, IDA PMID:18754683; IEA; IBA
- ydjI (L-glycero-L-galacto-octuluronate-1-phosphate aldolase): enables, IDA PMID:31322866; IEA

Genes annotated directly: enables, IEA (5):
fbaA fsaA gatY fsaB kbaY

Further genes annotated to more specific terms (13):
- glyA (serine hydroxymethyltransferase)
- yihT (6-deoxy-6-sulfofructose-1-phosphate aldolase)
- lsrF (3-hydroxy-2,4-pentadione 5-phosphate thiolase)
- queD (6-carboxy-5,6,7,8-tetrahydropterin synthase)
- yagE (2-dehydro-3-deoxygluconate aldolase)
- folB (dihydroneopterin aldolase)
- ltaE (low-specificity L-threonine aldolase)
- dgoA (2-dehydro-3-deoxy-6-phosphogalactonate aldolase)
- fbaB (fructose-bisphosphate aldolase class I)
- tdcB (catabolic threonine dehydratase)
- folX (dihydroneopterin triphosphate 2'-epimerase)
- deoC (deoxyribose-phosphate aldolase)
- yjhH (putative 2-dehydro-3-deoxy-D-pentonate aldolase)

Identifier: GO:0016832
Parent terms: is a carbon-carbon lyase activity
Child terms with annotated genes: deoxyribose-phosphate aldolase activity (1); dihydroneopterin aldolase activity (2); fructose-bisphosphate aldolase activity (3); threonine aldolase activity (3); 2-dehydro-3-deoxyglucarate aldolase activity (1); 2-dehydro-3-deoxy-6-phosphogalactonate aldolase activity (1); 2-dehydro-3-deoxy-phosphogluconate aldolase activity (1); L-fuculose-phosphate aldolase activity (1); rhamnulose-1-phosphate aldolase activity (1); tagatose-bisphosphate aldolase activity (3); 2-dehydro-3-deoxy-D-pentonate aldolase activity (2); phenylserine aldolase activity (1); 6-deoxy-6-sulfofructose-1-phosphate aldolase activity (1); 2-dehydro-3-deoxy-D-gluconate aldolase activity (3); 6-carboxytetrahydropterin synthase activity (1); fructose 6-phosphate aldolase activity (2); 2-keto-3-deoxy-L-rhamnonate aldolase activity (1)
